negative regulation of isotype switching to IgE isotypes
Gallus gallus, Gene Ontology annotations

Any process that stops, prevents, or reduces the frequency, rate or extent of isotype switching to IgE isotypes.

Identifier: GO:0048294
Synonyms: down regulation of isotype switching to IgE isotypes; down-regulation of isotype switching to IgE isotypes; downregulation of isotype switching to IgE isotypes; negative regulation of class switch recombination to IgE isotypes; negative regulation of class switching to IgE isotypes; negative regulation of isotype switch recombination to IgE isotypes
Parent terms: is a negative regulation of isotype switching; is a regulation of isotype switching to IgE isotypes
Regulates: negatively regulates isotype switching to IgE isotypes
Aspect: biological process
Evidence codes: ISS sequence or structural similarity

Genes annotated directly (1):
- BCL6 (BCL6 transcription repressor): involved in, ISS PMID:10490661
